Gene set: TRIAMCINOLONE
Species: Homo sapiens
Database: Harmonizome dataset DGIdb Drug Targets 2026
Description: A C21-steroid hormone that is 1,4-pregnadiene-3,20-dione carrying four hydroxy substituents at positions 11beta, 16alpha, 17alpha and 21 as well as a fluoro substituent at position 9. Used in the form of its 16,17-acetonide to treat various skin infections. (Chemical Entities of Biological Interest Ontology, CHEBI_9667)
Link: https://dgidb.org/results?searchType=drug&searchTerms=TRIAMCINOLONE
Set type: drug
Association: protein-drug associations by data aggregation and curation
Measurement: association by data aggregation

Genes (21):
CD1A, GLCCI1, SERPINA6, SLC2A1, MMP1, BCHE, LPL, FGF2, APOE, ANXA1, TGFB1, NR3C1, G6PD, NFKB1, CYP2C9, CYP2C19, CYP1A2, CYP2D6, CYP3A4, NFE2L2, AR
